Organism: Homo sapiens
Source: Enrichr library Rummagene transcription factors
Set type: gene sets mined from supplementary tables of open-access papers
Resource: https://rummagene.com/

Genes (10):
USP44 USP4 USP28 TNFAIP3 USP25 OTUB1 USP10 CYLD USP8 USP7

Gene set: PMC3094536-12013 2011 Article 9176.nxml--DUB ZUP1
Study: PMC3094536
